microRNA set: NONHSAG030213
Species: Homo sapiens
Database: miEAA, NPInter precursor

microRNAs (1):
- hsa-mir-421
